ADD1 (Homo sapiens): relations recorded in MSigDB transcription factor motif sets

ADD1 has its expression controlled by CBFA2T2; CBFA2T3; PAX4; RUNX1; SP1.